Increased Susceptibility To Coronaviridae Infection MP:0020949
Mus musculus, Enrichr library MGI Mammalian Phenotype Level 4 2024

Set type: genes associated with a phenotype
Resource: http://www.informatics.jax.org/

Genes (21):
- Ace2 (angiotensin converting enzyme 2)
- Ccr1 (C-C motif chemokine receptor 1)
- Ccr2 (C-C motif chemokine receptor 2)
- Ccr5 (C-C motif chemokine receptor 5)
- Dpp4 (dipeptidylpeptidase 4)
- Ebi3 (Epstein-Barr virus induced gene 3)
- Egfr (epidermal growth factor receptor)
- Ifit1 (interferon-induced protein with tetratricopeptide repeats 1)
- Ifnar1 (interferon (alpha and beta) receptor 1)
- Ifng (interferon gamma)
- Muc4 (mucin 4)
- Myd88 (myeloid differentiation primary response gene 88)
- Ppp1r14c (protein phosphatase 1, regulatory inhibitor subunit 14C)
- Ptgdr (prostaglandin D receptor)
- Ptx3 (pentraxin related gene)
- Serpine1 (serine (or cysteine) peptidase inhibitor, clade E, member 1)
- Stat1 (signal transducer and activator of transcription 1)
- THUMPD3-AS1
- Ticam1 (TIR domain containing adaptor molecule 1)
- Ticam2 (TIR domain containing adaptor molecule 2)
- Tlr3 (toll-like receptor 3)
